# neuromuscular junction disease

Organism: Xenopus tropicalis
Source: Alliance of Genome Resources disease annotations
Evidence codes: IEA electronic annotation

A neuromuscular disease that is characterized by the disfunction of conduction through the neuromuscular junction.

Associated genes (4):
- syt5 (synaptotagmin 5): implicated via orthology, IEA based on Syt1 (Dme)
- syt1 (synaptotagmin 1): implicated via orthology, IEA based on Syt1 (Dme)
- idh3a (isocitrate dehydrogenase (NAD(+)) 3 alpha): implicated via orthology, IEA based on Idh3a (Dme)
- syt8 (synaptotagmin 8): implicated via orthology, IEA based on Syt1 (Dme)

Further genes annotated to more specific terms (61):
ache adrb2 agrn alg14 alg2 arpc5 c2 c3 c6 c6.2 cacna1a cast cd40lg chat chrm1 chrna1 chrna2 chrna4 chrna5 chrnb1 chrnb2 chrnb3 chrnb4 chrnd chrne
cntn1 col13a1 ctsl cxcl10 cxcl9 cxcr3.2 dok7 dpagt1 esr2 fas gfpt1 il2rb il4r LOC100491968 LOC100492134 LOC100492966 LOC100497762 LOC100497914 LOC101734099 LOC105948365 LOC108646250 lrp4 mhc2-daa mhc2-dab musk
myo9a myog prepl ptpn22 rapsn scn4a slc18a3 slc25a1 slc5a7 snap25 vamp1

Identifier: DOID:439
Synonyms: neuromuscular junction diseases; Neuromuscular Junction Disorder; neuromuscular junction disorders; Neuromuscular Junction Toxic Disorders; Neuromuscular Transmission Disorder; neuromuscular transmission disorders
Parent terms: is a neuromuscular disease
Child terms with annotated genes: Lambert-Eaton myasthenic syndrome (2); congenital myasthenic syndrome (34); myasthenia gravis (33)
